# response to organic substance (GO:0010033)

Organism: Mus musculus
Source: miEAA, GO Annotations indirect mature

microRNAs (136):
mmu-let-7b-5p, mmu-miR-101a-3p, mmu-miR-105, mmu-miR-107-3p, mmu-miR-10a-3p, mmu-miR-10a-5p, mmu-miR-10b-5p, mmu-miR-1187, mmu-miR-1192, mmu-miR-1195, mmu-miR-1199-5p, mmu-miR-122-5p, mmu-miR-124-3p, mmu-miR-124-5p, mmu-miR-125b-5p, mmu-miR-129-1-3p, mmu-miR-129-2-3p, mmu-miR-129-5p, mmu-miR-130b-3p, mmu-miR-132-3p, mmu-miR-134-5p, mmu-miR-136-5p, mmu-miR-138-5p, mmu-miR-139-5p, mmu-miR-145a-5p,
mmu-miR-149-5p, mmu-miR-150-5p, mmu-miR-155-5p, mmu-miR-15a-5p, mmu-miR-17-5p, mmu-miR-181a-5p, mmu-miR-181b-5p, mmu-miR-181c-5p, mmu-miR-181d-5p, mmu-miR-182-5p, mmu-miR-1896, mmu-miR-1933-3p, mmu-miR-1938, mmu-miR-195a-5p, mmu-miR-1971, mmu-miR-1981-5p, mmu-miR-199a-3p, mmu-miR-19a-3p, mmu-miR-1a-3p, mmu-miR-200c-3p, mmu-miR-214-3p, mmu-miR-216b-5p, mmu-miR-21a-5p, mmu-miR-24-1-5p, mmu-miR-24-2-5p,
mmu-miR-24-3p, mmu-miR-26a-5p, mmu-miR-27a-3p, mmu-miR-27a-5p, mmu-miR-290a-5p, mmu-miR-291a-3p, mmu-miR-291b-3p, mmu-miR-292a-5p, mmu-miR-294-3p, mmu-miR-295-3p, mmu-miR-296-3p, mmu-miR-296-5p, mmu-miR-298-5p, mmu-miR-29b-1-5p, mmu-miR-29b-2-5p, mmu-miR-29b-3p, mmu-miR-301b-3p, mmu-miR-302a-3p, mmu-miR-302b-3p, mmu-miR-302d-3p, mmu-miR-3060-3p, mmu-miR-3064-5p, mmu-miR-3065-5p, mmu-miR-3069-3p, mmu-miR-3074-2-3p,
mmu-miR-3085-3p, mmu-miR-3086-3p, mmu-miR-3087-3p, mmu-miR-3089-5p, mmu-miR-3090-3p, mmu-miR-30e-5p, mmu-miR-3110-5p, mmu-miR-324-3p, mmu-miR-327, mmu-miR-340-5p, mmu-miR-342-5p, mmu-miR-3470a, mmu-miR-3470b, mmu-miR-3471, mmu-miR-3475-3p, mmu-miR-34b-5p, mmu-miR-351-5p, mmu-miR-362-5p, mmu-miR-376b-3p, mmu-miR-377-3p, mmu-miR-380-3p, mmu-miR-425-5p, mmu-miR-431-5p, mmu-miR-466a-5p, mmu-miR-466b-3p,
mmu-miR-466c-3p, mmu-miR-466d-5p, mmu-miR-466e-5p, mmu-miR-466f-3p, mmu-miR-466i-3p, mmu-miR-466i-5p, mmu-miR-466k, mmu-miR-466l-5p, mmu-miR-466p-3p, mmu-miR-466p-5p, mmu-miR-466q, mmu-miR-467f, mmu-miR-470-5p, mmu-miR-489-3p, mmu-miR-490-3p, mmu-miR-491-5p, mmu-miR-493-3p, mmu-miR-495-3p, mmu-miR-503-5p, mmu-miR-5098, mmu-miR-5114, mmu-miR-5125, mmu-miR-5133, mmu-miR-5135, mmu-miR-539-5p,
mmu-miR-546, mmu-miR-669c-3p, mmu-miR-669e-5p, mmu-miR-677-5p, mmu-miR-706, mmu-miR-709, mmu-miR-758-3p, mmu-miR-7a-5p, mmu-miR-7b-5p, mmu-miR-9-5p, mmu-miR-93-5p
